C4orf36 (Homo sapiens): relations recorded in curated interaction databases

C4orf36 interacts with MAPK1 (BioGRID) [PMID 36736316]; MAPK3 (BioGRID) [PMID 36736316]; PRKN (BioGRID) [PMID 35256949].